Curated Gene Ontology annotations of one organism
Evidence codes: IC inferred by curator; IDA direct assay; ISS sequence or structural similarity

apical plasma membrane (cellular component, GO:0016324)
- scnn1b (Epithelial sodium channel subunit beta): located in, ISS
- scnn1a (Epithelial sodium channel subunit alpha): located in, IDA PMID:23055064
- scnn1g (Epithelial sodium channel subunit gamma): located in, ISS

cytoplasm (cellular component, GO:0005737)
- scnn1a: located in, ISS

cytoplasmic vesicle membrane (cellular component, GO:0030659)
- scnn1b: located in, ISS

endoplasmic reticulum membrane (cellular component, GO:0005789)
- dio2 (Type II iodothyronine deiodinase): located in, ISS

sodium channel complex (cellular component, GO:0034706)
- scnn1b: part of, IC PMID:23055064
- scnn1a: part of, IC PMID:23055064
- scnn1g: part of, IC PMID:23055064

intracellular calcium ion homeostasis (biological process, GO:0006874)
- Gcm-2 (GCM domain-containing protein): involved in, ISS

intracellular phosphate ion homeostasis (biological process, GO:0030643)
- Gcm-2: involved in, ISS

parathyroid gland development (biological process, GO:0060017)
- Gcm-2: involved in, ISS

sodium ion transmembrane transport (biological process, GO:0035725)
- scnn1b: involved in, IDA PMID:23055064
- scnn1a: involved in, IDA PMID:23055064
- scnn1g: involved in, IDA PMID:23055064

thyroid hormone metabolic process (biological process, GO:0042403)
- dio2: involved in, ISS

ligand-gated sodium channel activity (molecular function, GO:0015280)
- scnn1b: contributes to, IDA PMID:23055064
- scnn1a: contributes to, IDA PMID:23055064
- scnn1g: contributes to, IDA PMID:23055064

sequence-specific DNA binding (molecular function, GO:0043565)
- Gcm-2: enables, ISS

thyroxine 5'-deiodinase activity (molecular function, GO:0004800)
- dio2: enables, ISS

Organism: Neoceratodus forsteri
